Organism: Danio rerio
Source: Alliance of Genome Resources disease annotations
Evidence codes: IEA electronic annotation

Associated genes (1):
- bloc1s6 (biogenesis of lysosomal organelles complex 1 subunit 6): implicated via orthology, IEA based on BLOC1S6 (Hsa), Bloc1s6 (Mmu)

Disease: Hermansky-Pudlak syndrome 9
A Hermansky-Pudlak syndrome that has material basis in homozygous mutation in the gene encoding palladin (BLOC1S6) on chromosome 15q21.
Identifier: DOID:0060547
Synonyms: HPS9
Parent terms: is a Hermansky-Pudlak syndrome
